# carbon dioxide transmembrane transport

Organism: Homo sapiens
Source: Gene Ontology annotations
Aspect: biological process
Evidence codes: IBA biological aspect of ancestor; IDA direct assay; IEA electronic annotation

The process in which carbon dioxide (CO2) is transported across a membrane.

Genes annotated directly (5):
- AQP1 (aquaporin 1 (Colton blood group)): involved in, IDA PMID:17012249; IBA
- RHAG (Rh associated glycoprotein): involved in, IDA PMID:19273840
- AQP6 (aquaporin 6): involved in, IEA
- RHCG (Rh family C glycoprotein): involved in, IEA
- RHBG (Rh family B glycoprotein): involved in, IEA

Identifier: GO:0035378
Synonyms: carbon dioxide membrane transport
Parent terms: is a carbon dioxide transport; is a transmembrane transport
